# chondroblastoma

Organism: Homo sapiens
Source: Rat Genome Database disease ontology annotations
Evidence codes: EXP inferred from experiment

A connective tissue benign neoplasm that derives from chondroblasts and begins in cartilage at the ends of long bones (thighbone, shinbone, humerus) close to the joints.

Genes annotated directly (1):
- H3-3B (H3.3 histone B): EXP from CTD PMID:24162739

Identifier: DOID:2649
Synonyms: chondroblastoma of bone; chondroblastomas
Parent terms: is a cell type benign neoplasm; is a bone benign neoplasm
